Prednisone Action Pathway
Homo sapiens, SMPDB, Enrichment Map gene sets

Identifier: SMP0000440

Genes (1):
CYP3A4
